Organism: Drosophila melanogaster
Source: FlyEnrichr library GO Biological Process GeneRIF Predicted zscore
Set type: genes predicted for the term from their co-expression with genes already linked to it

Genes (78):
- ADD1 (ADD domain-containing protein 1)
- DCP2 (Decapping protein 2)
- Map205 (Microtubule-associated protein 205)
- sstn (stepping stone)
- Polr2A (RNA polymerase II subunit A)
- RhoGEF2 (Rho guanine nucleotide exchange factor 2)
- Ino80 (INO80 complex subunit)
- Spc105R (Spc105-related)
- ana1 (anastral spindle 1)
- Src42A (Src oncogene at 42A)
- Dhc64C (Dynein heavy chain 64C)
- PDZ-GEF (PDZ domain-containing guanine nucleotide exchange factor)
- Ptp10D (Protein tyrosine phosphatase 10D)
- Girdin (girdin)
- Rme-8 (Receptor mediated endocytosis 8)
- Bruce (BIR repeat containing ubiquitin-conjugating enzyme)
- mask (multiple ankyrin repeats single KH domain)
- eIF4G1 (eukaryotic translation initiation factor 4G1)
- Ptp69D (Protein tyrosine phosphatase 69D)
- Nup358 (Nucleoporin 358kD)
- Nup98-96 (Nucleoporin 98-96kD)
- nej (nejire)
- rhea (rhea)
- Cep135 (Centrosomal protein 135kDa)
- skd (skuld)
- Pi3K68D (Phosphatidylinositol 3-kinase 68D)
- tefu (telomere fusion)
- dom (domino)
- DIP2 (DISCO Interacting Protein 2)
- hang (hangover)
- hyd (hyperplastic discs)
- Nf1 (Neurofibromin 1)
- rictor (rapamycin-insensitive companion of Tor)
- Sec16 (Secretory 16)
- rod (rough deal)
- E(bx) (Enhancer of bithorax)
- Smurf (SMAD specific E3 ubiquitin protein ligase)
- kis (kismet)
- Mi-2 (Mi-2)
- kug (kugelei)
- Wnk (Wnk kinase)
- pds5 (precocious dissociation of sisters 5)
- Usp7 (Ubiquitin-specific protease 7)
- l(2)gl (lethal (2) giant larvae)
- trr (trithorax-related)
- Dcr-1 (Dicer-1)
- Nup153 (Nucleoporin 153kD)
- Sym (Symplekin)
- disp (dispatched)
- kto (kohtalo)
- Dys (Dystrophin)
- scrib (scribble)
- Taf1 (TBP-associated factor 1)
- poe (purity of essence)
- Tollo (tollo)
- cmet (CENP-meta)
- enok (enoki mushroom)
- rno (rhinoceros)
- RasGAP1 (Ras GTPase activating protein 1)
- fwd (four wheel drive)
- Ubr3 (Ubr3 ubiquitin ligase)
- mTor (mechanistic Target of rapamycin)
- east (enhanced adult sensory threshold)
- Uggt (UDP-glucose-glycoprotein glucosyltransferase)
- msps (mini spindles)
- mbc (myoblast city)
- Nipped-A (Nipped-A)
- mei-41 (meiotic 41)
- PlexA (Plexin A)
- Chd1 (Chromodomain-helicase-DNA-binding protein 1)
- snama (something that sticks like glue)
- Mgtor (Megator)
- Rok (Rho kinase)
- Slik (Sterile20-like kinase)
- Lrrk (Leucine-rich repeat kinase)
- spen (split ends)
- tud (tudor)
- shn (schnurri)

Set: microtubule organizing center organization (GO:0031023)
